# Diamond-Blackfan anemia 12

Organism: Mus musculus
Source: Alliance of Genome Resources disease annotations
Evidence codes: IEA electronic annotation

A Diamond-Blackfan anemia that has material basis in heterozygous mutation in the RPL15 gene on chromosome 3p24.2.

Associated genes (1):
- Rpl15 (ribosomal protein L15): implicated via orthology, IEA based on RPL15 (Hsa)

Identifier: DOID:0111882
Synonyms: DBA12; RPL15-RELATED CONDITION; RPL15-related Diamond-Blackfan anemia
Parent terms: is a autosomal dominant disease; is a Diamond-Blackfan anemia
